Transcription factor: ZNF224 (zinc finger protein 224)
Species: Homo sapiens
Database: TransmiR v3, ChIP-seq

Level 1: binding at a predicted promoter (9):
hsa-mir-1302-10 hsa-mir-4441 hsa-mir-1302-3 hsa-mir-12136 hsa-mir-2467 hsa-mir-4440 hsa-mir-7-3 hsa-mir-4793 hsa-mir-626

Level 2: binding at a promoter supported by high-throughput data (10):
hsa-mir-6512, hsa-mir-4485, hsa-mir-5089, hsa-mir-5001, hsa-mir-5000, hsa-mir-4503, hsa-mir-6859-3, hsa-mir-2909, hsa-mir-877, hsa-mir-762
